# mmu-miR-302b-5p

Organism: Mus musculus
Source: RegNetwork

Targets (65):
- Acvr1 (activin A receptor, type 1)
- Aff4 (AF4/FMR2 family, member 4)
- Atxn7 (ataxin 7)
- Bmal1 (basic helix-loop-helix ARNT like 1)
- Bmp15 (bone morphogenetic protein 15)
- Braf (B-Raf proto-oncogene, serine/threonine kinase)
- Brdt (bromodomain, testis-specific)
- Cadm2 (cell adhesion molecule 2)
- Ccn3 (cellular communication network factor 3)
- Cd2ap (CD2-associated protein)
- Ciart (circadian associated repressor of transcription)
- Cltc (clathrin heavy chain)
- Cnbp (cellular nucleic acid binding protein)
- Col11a1 (collagen, type XI, alpha 1)
- Cpeb2 (cytoplasmic polyadenylation element binding protein 2)
- Dazap1 (DAZ associated protein 1)
- Dnajc22 (DnaJ heat shock protein family (Hsp40) member C22)
- Fam228a (family with sequence similarity 228, member A)
- Fgf20 (fibroblast growth factor 20)
- Fmr1 (fragile X messenger ribonucleoprotein 1)
- Fubp1 (far upstream element (FUSE) binding protein 1)
- Gad1 (glutamate decarboxylase 1)
- Glcci1 (glucocorticoid induced transcript 1)
- Gm12689 (predicted gene 12689)
- Gng2 (guanine nucleotide binding protein (G protein), gamma 2)
- Gpm6b (glycoprotein m6b)
- Gulp1 (GULP, engulfment adaptor PTB domain containing 1)
- Hnrnpa2b1 (heterogeneous nuclear ribonucleoprotein A2/B1)
- Inip (INTS3 and NABP interacting protein)
- Ino80d (INO80 complex subunit D)
- Ints2 (integrator complex subunit 2)
- Jmjd1c (jumonji domain containing 1C)
- Kdm7a (lysine (K)-specific demethylase 7A)
- Mars2 (methionine-tRNA synthetase 2 (mitochondrial))
- Med13 (mediator complex subunit 13)
- Mims1 (mitochondrial inner membrane scaffold 1)
- Mindy3 (MINDY lysine 48 deubiquitinase 3)
- Napb (N-ethylmaleimide sensitive fusion protein attachment protein beta)
- Ndnf (neuron-derived neurotrophic factor)
- Nlgn1 (neuroligin 1)
- Nlk (nemo like kinase)
- Npat (nuclear protein in the AT region)
- Npnt (nephronectin)
- Paxip1 (PAX interacting (with transcription-activation domain) protein 1)
- Pdgfra (platelet derived growth factor receptor, alpha polypeptide)
- Phip (pleckstrin homology domain interacting protein)
- Pkp1 (plakophilin 1)
- Plagl2 (pleiomorphic adenoma gene-like 2)
- Polr1e (polymerase (RNA) I polypeptide E)
- Ppp2r3c (protein phosphatase 2, regulatory subunit B'', gamma)
- Rabgap1l (RAB GTPase activating protein 1-like)
- Rel (Rel proto-oncogene, NFKB subunit)
- Rgs18 (regulator of G-protein signaling 18)
- Rpgrip1l (Rpgrip1-like)
- Scrib (scribbled planar cell polarity)
- Sharpin (SHANK-associated RH domain interacting protein)
- Sipa1l2 (signal-induced proliferation-associated 1 like 2)
- Slc9a6 (solute carrier family 9 (sodium/hydrogen exchanger), member 6)
- Smarcad1 (SNF2 related chromatin remodeling ATPase with DExD box 1)
- Tgfbr1 (transforming growth factor, beta receptor I)
- Tob1 (transducer of ErbB-2.1)
- Tsc22d2 (TSC22 domain family, member 2)
- Ttc21b (tetratricopeptide repeat domain 21B)
- Ubr3 (ubiquitin protein ligase E3 component n-recognin 3)
- Zfp397 (zinc finger protein 397)
